regulation of neuron death
Mus musculus, miEAA, miRPathDB GO Biological process mature

microRNAs (3):
- mmu-miR-206-3p
- mmu-miR-222-3p
- mmu-miR-2861
